Organism: Homo sapiens
Source: miEAA, miRPathDB GO Molecular function mature

microRNAs (3):
- hsa-miR-615-3p
- hsa-miR-548o-3p
- hsa-miR-140-5p

microRNA set: pre-mRNA intronic binding
